Set: cytoplasmic mrna processing body assembly
Species: Homo sapiens
Database: Harmonizome dataset GO Biological Process Annotations 2015
Description: The aggregation, arrangement and bonding together of proteins and RNA molecules to form a cytoplasmic mRNA processing body. (Gene Ontology, GO_0033962)
Link: http://amigo.geneontology.org/amigo/term/GO:0033962
Set type: biological process

Genes (9):
- ATXN2 (ataxin 2)
- CNOT7 (CCR4-NOT transcription complex subunit 7)
- DDX6 (DEAD-box helicase 6)
- DYNC1H1 (dynein cytoplasmic 1 heavy chain 1)
- LIMD1 (LIM domain containing 1)
- LSM14A (LSM14A mRNA processing body assembly factor)
- NOCT (nocturnin)
- PATL1 (PAT1 homolog 1, processing body mRNA decay factor)
- RC3H1 (ring finger and CCCH-type domains 1)
